GO term: apical part of cell
Species: Xenopus tropicalis
Database: Gene Ontology annotations
Description: The region of a polarized cell that forms a tip or is distal to a base. For example, in a polarized epithelial cell, the apical region has an exposed surface and lies opposite to the basal lamina that separates the epithelium from other tissue.
Identifier: GO:0045177
Synonyms: apical region of cell
Parent terms: is a cellular anatomical structure
Child terms with annotated genes: brush border (14); apical plasma membrane (182)
Aspect: cellular component
Evidence codes: IBA biological aspect of ancestor; IEA electronic annotation

Genes annotated directly (2):
- myo7a (myosin 7a): located in, IEA
- si (sucrase-isomaltase): located in, IEA

Genes annotated directly: is active in, IBA (9):
- patj (PATJ, crumbs cell polarity complex component)
- ca2 (carbonic anhydrase 2)
- rdx (radixin)
- nf2 (NF2, moesin-ezrin-radixin like (MERLIN) tumor suppressor)
- cdh2 (cadherin 2)
- ezr (ezrin)
- msn (moesin)
- LOC100485014 (merlin)
- mpdz (multiple PDZ domain protein)

Further genes annotated to more specific terms (184):
shroom4, ace2, slc3a1, slc47a2, slc10a2, nherf2, abcc4, acy3, slc9a3, cd36l, shroom3, ripor2, dll1, pllp, muc1, slc3a2, ocln, adgrg2, LOC100487005, marveld2, abcg8, slc7a13, LOC101732808, LOC116406496, cdhr2,
umod.3, KIAA1614, gpr143, shroom2, aqp8, scnn1b, kcnk1, slc5a8, prom3, shroom1, myo1a, slc4a7, dpep1, slc12a9, slc20a2, LOC116406445, akr1a1, aqp2, trpm6, slc5a6, LOC100492667, abcg5, atp6v1b1, LOC116409832, abcc12,
slc12a3, c2cd2l, ecrg4, LOC100490370, LOC116407814, atp1b2, abcc2, ajap1, pard6g, slc12a6, slc34a3, LOC100498108, gabrp, duox1, slc34a2, slc19a1, pard3, LOC116407811, anxa13, aqp5, slc12a8, slc12a4, pard6b, slc4a8, prom2,
adcy8, slc12a1, slc7a9, LOC116407813, rhcg, vcl, slc15a1, cd36, plpp1, umod, slc5a11, slc15a2, lct.2, LOC100495877, tmem30a, slc75a1, slc44a4, LOC100491830, slc9a2, abcc5, slc5a12, slc2a13, slc31a1, emp2, prom1,
cpo, duox2, slc4a2, slc12a3l, LOC116407810, nherf1, pard3b, LOC101731793, slc6a19, lct, dpp4, slc23a2, LOC116407732, fzd6, slc30a6, pdzk1, kcne2, slc6a20, mreg, slc39a4, slc2a1, lrp4, mip, atp8b1, slc17a5,
fzd3, cybrd1, slc46a1, kcnk7, zmynd10, slc1a1, slc26a1, LOC116408688, lrp2, kcnk6, slc4a10, slc5a1, gna13, slc39a14, abcb11.2, fxyd1, cftr, notch4, slco2b1, duoxa1, zfyve9, spef1, tmem114, slc12a2, thdl17,
podxl, slc16a1, slc9b2, LOC116409833, cpo.4, slc26a2, dlg1, slc2a2, scnn1g, slc5a10, aqp2l, ush1c, slc5a2, slc22a5, atp6v1b2, slc7a15, celsr2, LOC101732853, naaladl1, slc67a1, atp4b, scnn1a, amn, pals1, dstyk,
slc39a3, XB5799637, abcg2, plb1, crb2, hax1, nherf4, upk1b, ocel1
